# IRF2BPL-related regressive neurodevelopmental disorder-dystonia-seizures syndrome

Organism: Homo sapiens
Source: Orphanet rare diseases and associated genes

A rare genetic neurological disorder characterized by childhood onset of severe global neurodevelopmental regression with eventual loss of independent walking and loss of language and fine and gross motor skills, and development of severe dysphagia requiring tube feeding, seizures, cerebellar syndrome, dystonia, and other neurologic manifestations. Brain imaging shows progressive cerebral and/or cerebellar atrophy in most cases. A less severe phenotype associated with missense mutations shows no regression or movement abnormalities, ambulation is preserved, and brain imaging is normal.

Associated genes (1):
- IRF2BPL (interferon regulatory factor 2 binding protein like): disease-causing germline mutation(s), PMID:30057031

Identifier: ORPHA:597623
Parent terms: is a Rare disorder with dystonia and other neurologic or systemic manifestation
